Organism: Mus musculus
Source: Mouse Genome Informatics, Mammalian Phenotype annotations of single-gene genotypes

Genes whose perturbation gives this phenotype (83):
- Abcc10 (ATP-binding cassette, sub-family C member 10): Abcc10<tm1Eah>/Abcc10<tm1Eah> PMID:21576088
- Abl1 (Abl proto-oncogene 1, non-receptor tyrosine kinase): Abl1<tm1Mlg>/Abl1<tm1Mlg> PMID:8700526
- Arhgap1 (Rho GTPase activating protein 1): Arhgap1<tm1Yizh>/Arhgap1<tm1Yizh> PMID:17227869
- Arid5b (AT-rich interaction domain 5B): Arid5b<tm1Pjh>/Arid5b<tm1Pjh> PMID:11483573
- Asxl1 (ASXL transcriptional regulator 1): Asxl1<tm1Bc>/Asxl1<tm1Bc> PMID:19861679
- Atr (ataxia telangiectasia and Rad3 related): Atr<tm1Ofc>/Atr<tm1Ofc> PMID:19620979
- Bcl6 (B cell leukemia/lymphoma 6): Bcl6<tm1Sdt>/Bcl6<tm1Sdt> PMID:17526724
- Bmi1 (Bmi1 proto-oncogene, polycomb ring finger): Bmi1<tm1Brn>/Bmi1<tm1Brn> PMID:18366140
- Brca2 (breast cancer 2, early onset): Brca2<tm1Kamc>/Brca2<tm1Kamc> PMID:16859999
- Cacna1a (calcium channel, voltage-dependent, P/Q type, alpha 1A subunit): Cacna1a<tg-6J>/Cacna1a<tg-6J>
- Ccnd3 (cyclin D3): Ccnd3<tm1Pisc>/Ccnd3<tm1Pisc> PMID:23079656; Ccnd3<tm1.1(Ccnd2)Iaai>/Ccnd3<tm1.1(Ccnd2)Iaai> PMID:23079656
- Csf1 (colony stimulating factor 1 (macrophage)): Csf1<op>/Csf1<op> PMID:7130905; Csf1<tm1.2Sabw>/Csf1<tm1.2Sabw> PMID:21958845
- Csf3r (colony stimulating factor 3 receptor): Csf3r<tm1Link>/Csf3r<tm1Link> PMID:8934575
- Cxcl12 (C-X-C motif chemokine ligand 12): Cxcl12<tm1Tng>/Cxcl12<tm1Tng> PMID:8757135; Cxcl12<tm3.1(HBEGF/EGFP)Tng>/Cxcl12<+> PMID:20850355
- Cxcr4 (C-X-C motif chemokine receptor 4): Cxcr4<tm1Qma>/Cxcr4<tm1Qma> PMID:9689100
- Dkc1 (dyskeratosis congenita 1, dyskerin): Dkc1<tm1Ppp>/Y PMID:12522253
- Dst (dystonin): Dst<dt-37J>/Dst<dt-37J>
- Ebf1 (early B cell factor 1): Ebf1<tm1Rug>/Ebf1<tm1Rug> PMID:19130908
- Elavl1 (ELAV like RNA binding protein 1): Elavl1<tm1.1Thla>/Elavl1<+> PMID:19884656
- Esrra (estrogen related receptor, alpha): Esrra<tm1Vgi>/Esrra<tm1Vgi> PMID:20519122
- Fes (Fes proto-oncogene, tyrosine kinase): Fes<tm1Mcs>/Fes<tm1Mcs> PMID:11021537
- Flt3 (FMS-like tyrosine kinase 3): Flt3<tm1.1Dosm>/Flt3<+> PMID:24255108
- Flt3l (FMS-like tyrosine kinase 3 ligand): Flt3l<tm1Imx>/Flt3l<tm1Imx> PMID:10828034
- Fubp1 (far upstream element (FUSE) binding protein 1): Fubp1<tm1.1Dlev>/Fubp1<tm1.1Dlev> PMID:26774856
- Gab2 (growth factor receptor bound protein 2-associated protein 2): Gab2<tm1Pngr>/Gab2<tm1Pngr> PMID:15750601
- Gata1 (GATA binding protein 1): Gata1<tm2Sho>/Gata1<tm2Sho> PMID:11342429; Gata1<tm2Sho>/Y PMID:11342429
- Gja1 (gap junction protein, alpha 1): Gja1<M1Jrt>/Gja1<+> PMID:16155213
- Hax1 (HCLS1 associated X-1): Hax1<tm1Jni>/Hax1<tm1Jni> PMID:18288109; Hax1<tm1.1Gach>/Hax1<tm1.1Gach> PMID:20865787
- Hoxa9 (homeobox A9): Hoxa9<tm1Mrc>/Hoxa9<tm1Mrc> PMID:17761289
- Hoxb4 (homeobox B4): Hoxb4<tm1.1Karl>/Hoxb4<tm1.1Karl> PMID:14962901
- Id1 (inhibitor of DNA binding 1, HLH protein): Id1<tm1Zhu>/Id1<tm1Zhu> PMID:17227850
- Ifng (interferon gamma): Ifng<tm1.1Hayg>/Ifng<tm1.1Hayg> PMID:25342713
- Ifngr1 (interferon gamma receptor 1): Ifngr1<tm1Agt>/Ifngr1<tm1Agt> PMID:18552211
- Igh (immunoglobulin heavy chain complex): Igh<tm3Hws>/Igh<tm3Hws> PMID:19050258
- Ikzf1 (IKAROS family zinc finger 1): Ikzf1<tm1Kge>/Ikzf1<tm1Kge> PMID:7923373
- Il31ra (interleukin 31 receptor A): Il31ra<tm1Ngh>/Il31ra<tm1Ngh> PMID:17379091
- Il7 (interleukin 7): Il7<tm1Hms>/Il7<tm1Hms> PMID:9486111
- Il7r (interleukin 7 receptor): Il7r<tm1Iku>/Il7r<tm1Iku> PMID:8692964
- Inpp5d (inositol polyphosphate-5-phosphatase D): Inpp5d<tm1Rkh>/Inpp5d<tm1Rkh> PMID:9620849
- Kat6a (K(lysine) acetyltransferase 6A): Kat6a<tm1Avo>/Kat6a<tm1Avo> PMID:16651658
- Kit (Kit proto-oncogene receptor tyrosine kinase): Kit<W-vkd>/Kit<W-vkd> PMID:12354381
- Lig4 (ligase IV, DNA, ATP-dependent): Lig4<tiny>/Lig4<tiny> PMID:17554302
- Mdm2 (MDM2 proto-oncogene): Mdm2<tm1Bay>/Mdm2<tm1Mep> PMID:12509446
- Myc (Myc proto-oncogene, bHLH transcription factor): Myc<tm1Atp>/Myc<+> PMID:11742404; Myc<tm1Atp>/Myc<tm2.1Atp> PMID:11742404
- Nlk (nemo like kinase): Nlk<tm1Tbo>/Nlk<tm1Tbo> PMID:11745377
- Nudt15 (nudix hydrolase 15): Nudt15<em1Maska>/Nudt15<em1Maska> PMID:31645647
- Ociad1 (OCIA domain containing 1): Ociad1<tm1.1Msin>/Ociad1<tm1.1Msin> PMID:30952670
- Pclaf (PCNA clamp associated factor): Pclaf<tm1.1Lkd>/Pclaf<tm1.1Lkd> PMID:21844206
- Pfdn1 (prefoldin 1): Pfdn1<Gt(GTR1.3)1Rul>/Pfdn1<Gt(GTR1.3)1Rul> PMID:18566413
- Pgm3 (phosphoglucomutase 3): Pgm3<mld1>/Pgm3<mld1> PMID:17548465; Pgm3<Gt(W037B08)Wrst>/Pgm3<mld1> PMID:17548465
- Phf19 (PHD finger protein 19): Phf19<tm1.1Ldc>/Phf19<tm1.1Ldc> PMID:32821835
- Phf20 (PHD finger protein 20): Phf20<Gt(XN131)Byg>/Phf20<Gt(XN131)Byg> PMID:22072714
- Picalm (phosphatidylinositol binding clathrin assembly protein): Picalm<tm1Towa>/Picalm<tm1Towa> PMID:22363754
- Prf1 (perforin 1 (pore forming protein)): Prf1<tm1Sdz>/Prf1<tm1Sdz> PMID:15069016
- Prkdc (protein kinase, DNA activated, catalytic polypeptide): Prkdc<scid>/Prkdc<scid> PMID:7995938; Prkdc<tm1.1Bpcc>/Prkdc<tm1.1Bpcc> PMID:21482716
- Procr (protein C receptor, endothelial): Procr<tm1.1Pcl>/Procr<tm1.1Pcl> PMID:26045607
- Ptpn2 (protein tyrosine phosphatase, non-receptor type 2): Ptpn2<tm1Mtr>/Ptpn2<tm1Mtr> PMID:22590589; Ptpn2<tm2.1Ttig>/Ptpn2<tm2.1Ttig> PMID:22590589
- Rag2 (recombination activating gene 2): Rag2<tm1Libo>/Rag2<tm1Libo> PMID:12871643
- Rasa3 (RAS p21 protein activator 3): Rasa3<scat>/Rasa3<scat> PMID:22773809
- Rassf2 (Ras association (RalGDS/AF-6) domain family member 2): Rassf2<tm1Dlim>/Rassf2<tm1Dlim> PMID:22227519
- Rbm38 (RNA binding motif protein 38): Rbm38<tm1.1Xch>/Rbm38<tm1.1Xch> PMID:25512531
- Rel (Rel proto-oncogene, NFKB subunit): Rel<tm1Brv>/Rel<tm1Brv> PMID:9529314
- Rhbdf1 (rhomboid 5 homolog 1): Rhbdf1<tm1.1Mfm>/Rhbdf1<tm1.1Mfm> PMID:23969955
- Rnf8 (ring finger protein 8): Rnf8<Gt(RRR260)Byg>/Rnf8<Gt(RRR260)Byg> PMID:20385750; Rnf8<Gt(AS0574)Wtsi>/Rnf8<Gt(AS0574)Wtsi> PMID:20385750
- Rpl27a (ribosomal protein L27A): Rpl27a<Sfa>/Rpl27a<+> PMID:21674502
- Rps12 (ribosomal protein S12): Rps12<em1.1Nbakr>/Rps12<+> PMID:37272618
- Rps27l (ribosomal protein S27-like): Rps27l<Gt(IST11658B7)Tigm>/Rps27l<Gt(IST11658B7)Tigm> PMID:25144937
- Serpini2 (serine (or cysteine) peptidase inhibitor, clade I, member 2): Serpini2<pq>/Serpini2<pq> PMID:16184191
- Sirt6 (sirtuin 6): Sirt6<tm1Fwa>/Sirt6<tm1Fwa> PMID:16439206
- Slc37a4 (solute carrier family 37 (glucose-6-phosphate transporter), member 4): Slc37a4<tm1Jyc>/Slc37a4<tm1Jyc> PMID:12925567
- Socs1 (suppressor of cytokine signaling 1): Socs1<tm1Wehi>/Socs1<tm1Wehi> PMID:10490099
- Sod2 (superoxide dismutase 2, mitochondrial): Sod2<tm1Leb>/Sod2<tm1Leb> PMID:8790408
- Son (Son DNA binding protein): Son<em1.1Bcgen>/Son<+> PMID:38290089
- Syk (spleen tyrosine kinase): Syk<tm2.1(ZAP70)Fkfr>/Syk<tm2.1(ZAP70)Fkfr> PMID:22728826
- Timp1 (tissue inhibitor of metalloproteinase 1): Timp1<tm1Pds>/Timp1<tm1Pds> PMID:16107690
- Tle4 (transducin-like enhancer of split 4): Tle4<tm1.2Dasw>/Tle4<tm1.2Dasw> PMID:25153823
- Tnfrsf11a (tumor necrosis factor receptor superfamily, member 11a, NFKB activator): Tnfrsf11a<tm1Imx>/Tnfrsf11a<tm1Imx> PMID:10500098
- Tnfsf11 (tumor necrosis factor (ligand) superfamily, member 11): Tnfsf11<tm1Ywc>/Tnfsf11<tm1Ywc> PMID:22836362
- Trat1 (T cell receptor associated transmembrane adaptor 1): Trat1<tm1Lsmn>/Trat1<tm1Lsmn> PMID:16612002
- Trp53 (transformation related protein 53): Trp53<tm2Wahl>/Trp53<tm2Wahl> PMID:21724834; Trp53<tm1Brd>/Trp53<tm8Xu> PMID:20818388; Trp53<tm1.1Tldo>/Trp53<tm1.1Tldo> PMID:23770245; 1 more
- Usp1 (ubiquitin specific peptidase 1): Usp1<tm1.1Ada>/Usp1<tm1.1Ada> PMID:19217432
- Zfand2b (zinc finger, AN1 type domain 2B): Zfand2b<tm1Otin>/Zfand2b<tm1Otin> PMID:26692333
- Zfp36l2 (zinc finger protein 36, C3H type-like 2): Zfp36l2<tm2Pjb>/Zfp36l2<tm2Pjb> PMID:19633199

Further genes annotated to more specific terms (2):
- Runx2 (runt related transcription factor 2)
- Rad50 (RAD50 double strand break repair protein)

Phenotype: decreased bone marrow cell number
decreased number of cells that make up the core cavities of bones when compared to the normal state
Identifier: MP:0000333
Synonyms: bone marrow hypocellularity; decreased bone marrow cellularity; hypocellular bone marrow; reduced bone marrow cell number; reduced bone marrow cellularity
Parent terms: is a abnormal bone marrow cell number
Child terms with annotated genes: absent bone marrow cell (2)
